Relations of Homo sapiens VNN2 in curated interaction databases, through Pathway Commons

VNN2 interacts with ACADVL (IntAct/BioGRID) [PMID 28514442, 33961781]; ADGRL1 (IntAct/BioGRID) [PMID 28514442, 33961781]; ALG8 (IntAct/BioGRID) [PMID 28514442]; APOD (IntAct/BioGRID) [PMID 28514442, 33961781]; ATP2A1 (IntAct/BioGRID) [PMID 28514442, 33961781]; B4GALT7 (BioGRID) [PMID 33961781]; CANX (IntAct/BioGRID) [PMID 30021884]; CLDND1 (IntAct/BioGRID) [PMID 28514442, 33961781]; COX18 (IntAct/BioGRID) [PMID 28514442, 33961781]; CST6 (IntAct/BioGRID) [PMID 28514442]; CTSV (IntAct/BioGRID) [PMID 28514442, 33961781]; DNAJC19 (IntAct/BioGRID) [PMID 28514442]; DPY19L4 (IntAct/BioGRID) [PMID 28514442, 33961781]; ECEL1 (IntAct/BioGRID) [PMID 28514442]; FAR2 (IntAct/BioGRID) [PMID 28514442, 33961781]; FKBP14 (IntAct/BioGRID) [PMID 28514442, 33961781]; FKRP (IntAct/BioGRID) [PMID 28514442, 33961781]; FZD2 (BioGRID) [PMID 33961781]; FZD3 (IntAct/BioGRID) [PMID 28514442, 33961781]; FZD6 (IntAct/BioGRID) [PMID 28514442, 33961781]; FZD7 (IntAct/BioGRID) [PMID 28514442]; GM2A (IntAct/BioGRID) [PMID 28514442, 33961781]; GOLPH3L (BioGRID) [PMID 33961781]; GP1BB (IntAct/BioGRID) [PMID 28514442, 33961781]; GPAA1 (IntAct/BioGRID) [PMID 28514442, 33961781].
VNN2 interacts with GPM6A (IntAct/BioGRID) [PMID 28514442, 33961781]; GRAMD1A (IntAct/BioGRID) [PMID 28514442]; ITGB2 (BioGRID/HPRD) [PMID 12056825]; KAT5 (IntAct) [PMID 32814053]; KLK7 (IntAct/BioGRID) [PMID 28514442, 33961781]; LMBR1 (IntAct/BioGRID) [PMID 28514442, 33961781]; LMF2 (IntAct/BioGRID) [PMID 28514442, 33961781]; LMO3 (IntAct) [PMID 32814053]; MIA3 (IntAct/BioGRID) [PMID 28514442, 33961781]; NAT14 (IntAct/BioGRID) [PMID 28514442, 33961781]; NDUFB5 (BioGRID) [PMID 33961781]; PIGS (IntAct/BioGRID) [PMID 28514442, 33961781]; PIGU (IntAct/BioGRID) [PMID 28514442, 33961781]; POMT1 (IntAct/BioGRID) [PMID 28514442]; PRKCA (IntAct) [PMID 32814053]; S1PR5 (IntAct/BioGRID) [PMID 28514442, 33961781]; SBSN (BioGRID) [PMID 33961781]; SETDB1 (IntAct) [PMID 32814053]; SIDT2 (BioGRID) [PMID 33961781]; SLC30A9 (IntAct/BioGRID) [PMID 28514442, 33961781]; SOAT1 (IntAct/BioGRID) [PMID 28514442]; SPCS1 (BioGRID) [PMID 33961781]; SPCS2 (IntAct/BioGRID) [PMID 28514442, 33961781]; TM9SF4 (BioGRID) [PMID 33961781]; TNFSF9 (IntAct/BioGRID) [PMID 28514442, 33961781].
VNN2 interacts with TSPAN6 (IntAct/BioGRID) [PMID 28514442, 33961781]; WASHC5 (IntAct/BioGRID) [PMID 28514442, 33961781]; YWHAG (IntAct) [PMID 32814053].